# magnesium ion transmembrane transporter activity

Organism: Candida albicans SC5314
Source: Gene Ontology annotations
Aspect: molecular function
Evidence codes: IBA biological aspect of ancestor; IEA electronic annotation

Enables the transfer of magnesium (Mg) ions from one side of a membrane to the other.

Genes annotated directly (3):
- ALR1 (Mg(2+) transporter): enables, IEA; IBA
- CAALFM_C204750WA (uncharacterized protein): enables, IEA
- CAALFM_C210720CA (uncharacterized protein): enables, IEA

Genes annotated directly: enables, IBA (4):
- MNR2 (putative Mg(2+) transporter)
- CAALFM_C602150CA (uncharacterized protein)
- CAALFM_C400820WA (uncharacterized protein)
- MRS2 (Mrs2p)

Identifier: GO:0015095
Parent terms: is a metal ion transmembrane transporter activity
